# tRNA wobble base modification (GO:0002097)

Organism: Danio rerio
Source: FishEnrichr library GO Biological Process 2018
Set type: genes annotated to a Gene Ontology biological process

Genes (10):
trmt9b, mocs3, nat10, mto1, dph3, gtpbp3, ctu1, alkbh8, adat2, ctu2
